TCF3 (transcription factor 3)
Homo sapiens, DoRothEA

Confidence scale: A (highest, curated) to E (lowest, predicted from motifs or co-expression)

Confidence B, negative mode of regulation (2):
- BBC3 (BCL2 binding component 3)
- CDK6 (cyclin dependent kinase 6)

Confidence B, positive mode of regulation (13):
AXIN1, CR2, MED15, MAD1L1, ANP32A, KDM2B, PSTPIP1, SLC37A1, RALGDS, PIEZO1, CIITA, VAV2, NUP210
